Set: Frontal bossing
Species: Homo sapiens
Database: Enrichr library DisGeNET
Set type: genes associated with a disease
Resource: https://www.disgenet.org

Genes (215):
UPF3B, MOCS2, SNX10, COL10A1, SLC3A1, KPTN, TCF12, FGFR2, DDR2, PEX7, GPR101, B3GAT3, PREPL, PPM1B, FLNA, FLI1, MBD5, ITCH, SEC24D, IQSEC2, IFT43, NLRC4, DVL3, KATNIP, TCIRG1,
MAN2B1, DEAF1, COL11A1, PIK3R1, RAI1, HDAC6, PTEN, D2HGDH, HDAC4, ANTXR1, MOCS1, KIF22, CWC27, CCDC8, EP300, CYP2R1, INPPL1, CKAP2L, CHST3, RAB39B, EFNB1, EDAR, FLII, SOX5, VDR,
ALX4, FGFR1, NXN, PLA2G6, CAMKMT, ALDH18A1, GNS, POR, KIF7, FBN1, DVL1, STAT3, ATP6V0A2, APC, COL1A1, FUCA1, TBX4, NEU1, POLR1D, SOST, SETD2, OCRL, GLB1, GLI3, ERF,
OBSL1, SPECC1L, SLC26A2, PTCH2, IFT80, PIGL, TRIP11, FBN2, PTDSS1, GJA5, ADK, ZIC1, MTOR, ACOX1, CTNS, PTPA, GNE, POLR1C, FZD2, SOX2, B3GLCT, LIFR, WNT5A, TBX15, ALPL,
TWIST1, CREBBP, NSD2, RUNX2, CRIPT, DYNC2H1, CUL7, P4HB, C12orf57, GK, MED13L, PIK3CA, SKIC3, FGFR3, TMEM216, BRWD3, MID1, MITF, WASHC5, EDA, SUFU, SPRTN, ORC1, CCDC22, WDR35,
AMER1, H19, TCOF1, CDKN1C, IGF2, TBCE, DYNC2I1, DLX3, ATAD3A, BGN, NFKBIA, GJA1, BRAF, COL2A1, KCNJ1, NONO, NPR2, MSX2, NFIX, ATIC, IKBKG, ROR2, PEX5, PRMT7, MAP2K1,
IDUA, CRPPA, HERC1, NLRP3, SON, ALDH6A1, HSD17B4, OFD1, NSD1, EDARADD, MED12, WDR19, TRIM37, PHEX, SMOC1, UNC80, CYP27B1, YWHAE, AIP, CTSK, MAP2K2, FH, APC2, RPS6KA3, EDA2R,
HRAS, GPC6, RERE, CLCN7, SLC34A3, COL1A2, OPHN1, SATB2, ANKRD11, DYNC2I2, FLNB, SIX6, IFT52, PYCR1, FMR1, LRP4, MMP2, PTCH1, NRAS, PAFAH1B1, POU1F1, IFT122, SKI, CBL, TRPS1,
EBP, PIGN, PAM16, RECQL4, PDHA1, GJA8, KRAS, PIK3R2, DSE, SEC23A, DDX59, LETM1, ZNF148, NELFA, KDM1A
